Organism: Homo sapiens
Source: Harmonizome dataset DisGeNET Gene-Disease Associations
Set type: disease
Association: gene-disease associations curated from genetic association studies
Measurement: genetic association by data aggregation from genome-wide association and other genetic association studies

Genes (11):
FAS, TGFB1, TRPV4, TP53, FGF2, CALCA, TRPA1, S100A12, TSLP, VEGFA, TRPV3

Gene list: Burn Scar
Link: https://www.disgenet.org/browser/0/1/0/C0036280
